# GO0005764 lysosome

Organism: Mus musculus
Source: miEAA, miRWalk GO mature

microRNAs (35):
mmu-miR-324-3p, mmu-miR-124-3p, mmu-miR-125b-5p, mmu-miR-26a-5p, mmu-miR-9-5p, mmu-miR-223-3p, mmu-miR-297a-5p, mmu-miR-541-5p, mmu-miR-19b-3p, mmu-miR-24-3p, mmu-miR-34b-5p, mmu-miR-411-3p, mmu-miR-181a-5p, mmu-miR-21a-5p, mmu-miR-425-5p, mmu-mir-100, mmu-miR-127-5p, mmu-miR-470-5p, mmu-miR-206-3p, mmu-miR-136-5p, mmu-miR-22-3p, mmu-miR-503-5p, mmu-miR-7b-5p, mmu-miR-29c-3p, mmu-let-7b-5p,
mmu-miR-149-5p, mmu-miR-451a, mmu-miR-758-3p, mmu-miR-340-5p, mmu-miR-1a-3p, mmu-miR-17-5p, mmu-miR-301b-3p, mmu-miR-362-5p, mmu-miR-15a-5p, mmu-miR-30e-5p
